Organism: Xenopus laevis
Source: Alliance of Genome Resources disease annotations
Evidence codes: IEA electronic annotation

Associated genes (2):
- cd44.L (CD44 molecule (IN blood group) L homeolog): marker via orthology, IEA based on CD44 (Hsa)
- cd44.S (CD44 molecule (IN blood group) S homeolog): marker via orthology, IEA based on CD44 (Hsa)

Disease: Krukenberg carcinoma
An ovary epithelial cancer that is a metastatic signet-ring cell carcinoma, which spreads to the ovary from gastric tissue.
Identifier: DOID:9597
Synonyms: Krukenberg's tumor; Krukenberg neoplasm; Krukenbergs tumor; Krukenberg tumor
Parent terms: is a ovary epithelial cancer; is a signet ring cell adenocarcinoma
